# GOBP_POSITIVE_REGULATION_OF_NEUROTRANSMITTER_TRANSPORT

Organism: Mus musculus
Source: MSigDB 2026.2.Mm, GO biological process

positive regulation of neurotransmitter transport

Members (37):
Stx1a, Bglap, Gpr158, Slc4a8, Stxbp1, Nlgn1, Kmo, Syt1, Itgb1, Adora2a, Rab3gap1, Slc18a3, Snap25, Nat8l, Dtnbp1, Tacr2, Prkn, Ptger2, Rab3b, Snca, Htr2c, Bcl2l1, Drd2, Cacna1d, Ppp3ca,
Baiap3, Gper1, Sphk1, Ptgs2, Stx1b, Unc13a, Cacna1b, Micu3, Dnm1l, Bglap2, Ptger4, Slc17a8

Exact source: GO:0051590
